gastric inhibitory peptide signaling pathway
Danio rerio, Gene Ontology annotations

A G protein-coupled receptor signaling pathway initiated by gastric inhibitory peptide (GIP) binding to its receptor on the surface of a target cell, and ending with the regulation of a downstream cellular process, e.g. transcription.

Identifier: GO:0038192
Synonyms: gastric inhibitory polypeptide receptor signaling pathway; GIP signaling; glucose-dependent insulinotropic polypeptide signaling
Parent terms: is a G protein-coupled receptor signaling pathway
Aspect: biological process
Evidence codes: IEA electronic annotation

Genes annotated directly (3):
- gcgra (glucagon receptor a): involved in, IEA
- gcgrb (glucagon receptor b): involved in, IEA
- gipr (gastric inhibitory polypeptide receptor): involved in, IEA
